Transcription factor: TFCP2 (transcription factor CP2)
Species: Homo sapiens
Database: ChEA3 tissue library, hematopoietic
Content: genes co-expressed with the factor in samples of this tissue

Co-expressed genes (300):
RP11-552E4.3, LRCOL1, HMG20A, BAIAP2L2, CUEDC1, MROH6, OSGEPL1, IGKJ3, YPEL1, CACYBPP3, TMEM214, SNX4, NPAS1, SSX4, SSX4B, AC008850.3, NOL3, IL16, GS1-257G1.1, CD300LB, GNE, WASHC2FP, BRMS1, MGME1, BDNF,
PLCB4, BIK, RP11-134F2.8, SEPHS2, IGHV1OR15-1, RP11-294C11.4, PACSIN1, RP11-385D13.1, TEX38, IGHV1OR15-4, RP11-361C13.1, EGLN3, RP11-227H15.7, M6PR, AURKAP1, SPTAN1, ARL6IP1, CAPG, CEACAM5, RAB6B, IGKJ5, SART1, TTLL11, SLC41A2, IGKJ4,
RPL7P30, MCPH1, OPN1MW3, SLC12A3, RABGGTB, TNFRSF8, CSTF2, RPL19P18, RP4-583P15.14, PPP1R14A, LGALS8, RP13-104F24.1, NADK, NDUFAB1, HPF1, CIB2, UBE2E3, PTP4A2, OR10Z1, HMGB1P15, CLIP1, CYTH4, ANKRD13C, TMEM185B, VILL,
IL3RA, SPATA31E3P, DUSP22, AMZ2, AOC4P, ADAD2, RPS18P9, RP4-753D5.3, GUSBP12, ZNF182, RP1-57E3.1, RNF144B, DUSP11, DCAKD, XTBD1P2, AC096582.9, ANKK1, RAET1K, OTULIN, PSMA7, LIME1, PSMB10, STAU1, WDR20, SMIM14,
HES5, KLRA1P, ATP13A2, STIM1, TPR, NEK3, AC007389.2, ODC1, PLXNA4, AC092651.1, LAPTM4BP2, PKN2, RNF135, RP13-313G19.2, NPM1P25, CCDC107, AHI1, AMIGO3, ANKFY1, CHMP3, PRMT2, RPS20P35, RP11-9L18.2, FAM89A, TRDMT1,
ESRP2, RP5-837I24.1, DDX51, CTD-2301A4.1, NAGK, RPS4XP7, AC009302.2, PDLIM2, CYP4B1, DENND6B, SRPK2, AOC1, ING3, MED28P7, CFAP418, CNBD2, NUP37, TIMM8BP2, RP11-27M5.1, SLC36A3, RP11-428L21.2, MAPKAP1, KIF1B, SLAMF1, URB2,
BMP3, INSL4, IGKJ1, RP11-736I10.2, AC023449.2, SMIM31, LCP1, SRPK2P1, MARVELD1, SMPD4P1, EVA1C, HNRNPCP7, RPL23AP52, FAM149B1, C1orf53, RP11-666O2.5, CDV3P1, PABPC1P9, KCNT1, RP11-781P14.3, THAP8, RP1-281H8.3, MPG, STK33P1, PRMT7,
C17orf78, APC, TGFB1I1, CYP4F9P, SCN9A, LILRB1, ZBTB18, DMC1, CRYBB2, RP13-39P12.2, AHCYL2, AC005077.8, KHK, TNPO3, CALM1, EVI2B, HSPB9, PIGX, RP11-96J19.1, DBP, HNRNPA0, ZFP37, RP4-778K6.1, RBM27, RPL17P49,
AC074117.13, RPS7P13, FAM151B, RAB23, TMEM203, ITIH1, PHEX, PLP2, POLR2G, ARL6IP1P3, BRF2, RP11-750I4.2, ATP5MFP6, SACS, EPHA2, NUP107, CIAO2AP2, CYP2B6, RPS15AP38, TMEM70, CTD-2182N23.1, MIEF2, TBC1D3I, ZNF563, AADACL3,
FRMD8, SEPTIN3, PPP3CB, PRUNE1P1, RP11-455G16.1, LCN12, ZNF408, RP11-232L2.1, PJVK, C3orf86P, NUP210, TTC24, ZNF221, BCL2A1, TCEA1P2, STPG2, FBXO33, TOMM20, ENSA, DNAJB11, STAG3L3, EEF1A1P21, IGBP1P1, RP11-974F13.5, FCHSD2,
JAK1, SF1, POM121L14P, ZNF17, POM121L1P, LDLRAD4, CTD-2021K4.1, RP11-356I18.1, TMEM184C, NEDD4L, EPHB1, PABPC1, F8A2, NOD1, MYOM1, CNKSR1, SLAMF6, RP1-102E24.6, TEKT2, RTL8C, CDS2, CTB-1144G6.5, FEZ2, SMIM5, IQCF2,
CHRNG, BTBD8, GSTM2P1, IL6R, POLR2M, PIAS4, ZNF76, EWSR1, TUBG2, ELOBP2, RP11-368J21.4, ANKRD36B, TMEM191B, LEPROT, RP11-260N14.1, KLHL18, FASTKD1, RIMS3, TTLL2, DNAJC3, RP11-420K14.6, SMIM20, BTF3P9, IRF8, NFRKB
